GO term: adult feeding behavior
Species: Bos taurus
Database: Gene Ontology annotations
Description: Feeding behavior in a fully developed and mature organism.
Identifier: GO:0008343
Synonyms: adult feeding behaviour
Parent terms: is a feeding behavior; is a adult behavior
Aspect: biological process
Evidence codes: IBA biological aspect of ancestor; IEA electronic annotation; ISS sequence or structural similarity

Genes annotated directly (4):
- AGRP (agouti related neuropeptide): involved in, IBA
- CARTPT (CART prepropeptide): involved in, IEA; ISS
- NPY (neuropeptide Y): involved in, ISS
- LEP (leptin): involved in, IEA; ISS
